Organism: Rattus norvegicus
Source: Alliance of Genome Resources disease annotations
Evidence codes: IEA electronic annotation

Associated genes (1):
- Champ1 (chromosome alignment maintaining phosphoprotein 1): implicated via orthology, IEA based on CHAMP1 (Hsa)

Disease: neurodevelopmental disorder with hypotonia, impaired language, and dysmorphic features
An autosomal dominant intellectual developmental disorder characterized by global developmental delay, intellectual disability, severe speech impairment, hypotonia, distinctive craniofacial features, and variable multisystem involvement that has material basis in de novo heterozygous mutation in the CHAMP1 gene on chromosome 13q34.
Identifier: DOID:0070070
Synonyms: autosomal dominant intellectual developmental disorder 40; autosomal dominant mental retardation 40; autosomal dominant non-syndromic intellectual disability 40; CHAMP1 disorder; CHAMP1-related neurodevelopmental disorder; INTELLECTUAL DISABILITY, AUTOSOMAL DOMINANT 40
Parent terms: is a autosomal dominant intellectual developmental disorder
